Gene set: GOBP_EMBRYONIC_DIGESTIVE_TRACT_DEVELOPMENT
Species: Homo sapiens
Database: MSigDB 2026.2.Hs, GO biological process
Description: embryonic digestive tract development
Exact source: GO:0048566

Members (21):
- RARB (retinoic acid receptor beta)
- SIX2 (SIX homeobox 2)
- GLI2 (GLI family zinc finger 2)
- NIPBL (NIPBL cohesin loading factor)
- FOXF1 (forkhead box F1)
- PKDCC (protein kinase domain containing, cytoplasmic)
- TGFB2 (transforming growth factor beta 2)
- TNF (tumor necrosis factor)
- SALL1 (spalt like transcription factor 1)
- CXCL8 (C-X-C motif chemokine ligand 8)
- PCSK5 (proprotein convertase subtilisin/kexin type 5)
- GLI3 (GLI family zinc finger 3)
- RARRES2 (retinoic acid receptor responder 2)
- RBPMS2 (RNA binding protein, mRNA processing factor 2)
- ID2 (inhibitor of DNA binding 2)
- TCF21 (transcription factor 21)
- STRA6 (signaling receptor and transporter of retinol STRA6)
- SOX11 (SRY-box transcription factor 11)
- FGFR2 (fibroblast growth factor receptor 2)
- PDGFRA (platelet derived growth factor receptor alpha)
- SCT (secretin)
